PMC4029819-pone.0098069.s005.xlsx-FOXA1-Table S4 FSS Analysis Of FOXA1 High Versus FOXA1 Low Cases In ER Negative Samples P-Value 0 01 FOXA1
Homo sapiens, Enrichr library Rummagene transcription factors

Study: PMC4029819
Set type: gene sets mined from supplementary tables of open-access papers
Resource: https://rummagene.com/

Genes (247):
CNOT1, BLTP1, NRN1, NFATC2IP, KRIT1, FANCA, CGB1, ZNF852, PLVAP, NEDD9, CGB3, LRRC37B, TNNC1, SF3B3, LIMD2, TRIM9, LHB, CSH1, MAZ, SLITRK2, CGB8, ZKSCAN7, RPS3A, MTHFSD, RIMS2,
PDP2, SHANK1, BCL7B, CAMTA2, GLS2, SH3PXD2A, ST13, BLTP3A, RASSF3, RSRP1, SH3BP1, ATXN7L2, LRRC37A, CADM3, EXOSC9, MDH2, EEF1A1P5, ARHGAP11A, UHRF1, RNLS, RPL23A, CACNB1, ING4, GCM1, FMNL3,
EOLA2, H2AC4, RPL26L1, CDC6, CNR1, L3MBTL2, DRD2, BGN, H2BC26, AFDN, RBM33, LRRC37A2, DLG5, GIT1, RPS29, CDT1, FANCI, UBAP2, CCDC59, LIMK1, FCGBP, G3BP2, GHRHR, SMARCD1, PITX3,
RNPS1, NPNT, TRIM23, SLC35C1, AAK1, EEF1A1, ADAM22, POLA1, CFAP97, CYP2A7, GABRG3, NKX3-1, MED12L, PTGS1, XRRA1, CCSAP, STK39, PCED1A, TYW2, ST13P5, MMS22L, ANKIB1, TAT, GINS3, RUFY1,
RPS14, HAO1, P2RX3, PSME3IP1, ZC3H14, SLC27A6, HLA-DQA1, SENP1, LAMTOR2, HMCN2, BLOC1S6, ZNF496, HEMK2, CSH2, PLCXD2, EOLA1, XPNPEP2, MCM5, KLHL42, NR2C1, FCER1A, DENND4C, ASB16, DPF3, TMEM47,
GRPR, H1-3, LRRC37A3, CHRM1, ERH, RPS27, H2AC8, DCAF10, RTN4RL1, AFF3, GIPR, KIF1C, PIKFYVE, TIMMDC1, FBLN1, SLC22A10, TACC2, GPR68, DAZAP1, PRIMA1, NUP107, CGB2, TMEM74, GLRA3, PELO,
RPL37, BRSK2, SLC22A25, KIRREL3, CRKL, ADRB3, CDK5R2, TTC6, SEMA6B, SLC22A9, NUP50, MMP7, NIBAN1, SPAG11B, HRH3, SEPSECS, TMED8, TIPIN, MYO1B, PGF, GH2, UBA6, STRN3, CLN5, SPAG11A,
BRK1, CGB5, GH1, ST13P4, ANKRD17, CACHD1, PAX4, CAMKK2, FEN1, PLEKHA2, KLHL28, RSL1D1, NFKBIB, GJA10, JAK3, RUFY3, PAQR4, GNG2, NCAPH2, VASH2, SIM2, NEK1, CSHL1, CH25H, GABRB2,
UTP15, CLTA, PDE9A, OR2A4, PHLPP1, FLOT1, CGB7, SLC4A8, SHISA5, GRM7, ACAA2, RPL9, PLXNA3, CENPU, PDIA4, ARHGEF39, SLC29A2, TMEFF2, THSD4, DDX51, YTHDC1, ATP11B, RPS3, CTNNA3, CYP2A6,
RPS10, PPM1E, SERPINB8, ACKR3, FOXP1, OR2A7, CYP2A13, KCNE5, ACTL6B, HLA-DQA2, RPL26, GOLGB1, FASTKD4, TAAR2, CDC14A, OPRM1, STX4, MC2R, B4GALT2, CETN2, EMX1, AGGF1
